Organism: Homo sapiens
Source: Enrichr library Rare Diseases AutoRIF ARCHS4 Predictions
Set type: genes associated with a disease
Resource: https://amp.pharm.mssm.edu/geneshot/

Genes (200):
NGEF, DYNC1H1, SCAF1, GIT1, SCN1B, CHRM1, PPFIA3, SLC8A2, ATP2B2, MEGF8, AGAP2, SLC12A5, GABRD, UNC5A, PCDHGC5, SNCB, PHYHIP, KCNJ9, ATP2B3, KCNC3, SYP, BSN, MTSS2, HPCA, GABBR1,
MTCL2, KCNC1, PNMA8B, DIRAS2, SYNGAP1, CAMK2B, AGAP1, SNPH, DCTN1, NRXN2, CADM3, ADCY1, DLGAP1, PRRC2A, ASPNAT, AK5, SPTBN4, NPTXR, GDI1, FAM168A, SYNGR1, CTIF, SKI, SNAP91, SPTAN1,
CAMTA2, SCN2B, B3GAT1, SNAP25, HTT, BRSK1, FAIM2, DIRAS1, ATN1, BCL2L2, ATXN7L3, EPB41L1, RAP1GAP, NDRG2, MAP3K10, CNTNAP1, NDRG4, SBF1, GRIN1, HCN2, JPH3, MTURN, RPH3A, FBXO41, ADAM11,
ADGRL1, PPP2R2C, PRKAR1B, MINK1, LGI3, ADGRB2, PHF24, SLC6A17, KIF3C, TOM1L2, THRA, DYNLL2, HECTD4, KCNJ4, FBXL16, APP, PIP5K1C, ARHGEF25, CEND1, CIC, NAPB, AGAP3, PACSIN1, RAB6B, TPPP,
SCAMP5, RUSC2, TMEM151B, RP5-1187M17.10, PI4KA, SLC22A17, NPTX1, KLC2, MAP1A, SLC6A7, CAMKK2, SLC25A23, FAM168B, TNPO2, VAMP2, SLC17A7, KCNH3, ABCA2, LYNX1, MAPK8IP3, DNAJB2, STX1B, MAPK8IP1, DLG4, LMTK3,
CLSTN3, ACAP3, CA11, DNM1, TUBB4A, CDC42BPB, GNB1, KIAA0513, RIMS3, PAFAH1B1, PPP3R1, MAP4, ARHGEF11, ZC3H7B, CHD5, TEF, NRGN, CLIP3, KIF1B, IDS, HPCAL4, GAS7, KIF5A, ATP1A3, CAMK2A,
UNC13A, VSNL1, ARHGAP35, MAPRE3, SV2B, CABP1, FAM163B, SPTBN2, NCS1, GNAO1, PSD, SPTBN1, PPFIA4, SULT4A1, CALM3, KCNA2, SYN1, CPLX2, NCDN, STXBP1, KIF1A, PDZD4, YWHAG, DAB2IP, SLC1A2,
SYN2, ABR, MAPK8IP2, KCNS1, DOCK3, TAOK2, CASKIN1, GALNT17, RAB3A, DNAJC6, CPLX1, PKD1, YWHAH, SYT1, ATP2A2, SEPTIN5, CHN1, KCNT1, FAM131B, NCOR2, NACC2, MPRIP, PRRC2B, PLEKHM2, KCNQ2

Set: Fountain syndrome
